Organism: Sus scrofa
Source: Gene Ontology annotations
Aspect: cellular component
Evidence codes: IEA electronic annotation

Genes annotated directly (3):
- LAMA2 (laminin subunit alpha 2): part of, IEA
- LAMB1 (laminin subunit beta 1): part of, IEA
- LAMC3 (laminin subunit gamma 3): part of, IEA

GO term: laminin-213 trimer
A laminin complex composed of alpha2, beta1 and gamma3 polypeptide chains.
Identifier: GO:0043261
Synonyms: laminin-12 complex; laminin-213 complex
Parent terms: is a laminin trimer
